Organism: Sus scrofa
Source: Gene Ontology annotations
Aspect: biological process
Evidence codes: IBA biological aspect of ancestor; IEA electronic annotation; ISS sequence or structural similarity

Genes annotated directly (5):
- F1SBB9: involved in, IEA; IBA
- GTF2H1: involved in, IBA; IEA
- POLR2F: involved in, IBA; IEA
- POLR2I: involved in, ISS; IEA
- POLR2J: involved in, IEA; IBA

Genes annotated directly: involved in, IEA (49):
NKX2-8, CDK12, MED4, CCNK, NFIL3, GTF2IRD1, TAF13, LHX1, TAF7, GTF2F2, TAF3, A0A287BPL9, ELOA, BRF2, TAF9B, TBPL2, POLR2B, ARRB2, GCM1, GTF2E1, SNAPC5, TFDP1, GTF2H4, PRDM4, EDN1,
GTF2I, TAF4, ZNF768, GTF2A1, GCM2, GTF2E2, SLC2A12, GTF2B, POLR2A, RPAP1, GTF2H3, MED16, A0A5G2QB68, LDB1, TAF4B, TBP, POLR2K, DDX21, SUPT3H, SNAPC2, FAM170A, NFKBIZ, POLR2G, ELL3

Genes annotated directly: involved in, IBA (6):
- GTF2H5
- POLR2L
- LOC100156985 (DNA-directed RNA polymerases I, II, and III subunit RPABC5 pseudogene)
- ERCC2 (ERCC excision repair 2, TFIIH core complex helicase subunit)
- POLR2C
- POLR2E

Further genes annotated to more specific terms (154):
A0A286ZZK3 A0A287ARI6 A0A287B4W4 A0A4X1STL2 A0A8D0P6A0 A0A8W4FA63 A0A8W4FAN2 A0A8W4FLZ6 AICDA APEX1 APOBEC1 APOBEC2 ARID5B ARMC5 ASF1A ASH2L ATAD2 ATAD2B ATF2 ATF4 BRD2 BRD3 BRD7 C5AR1 CCNH
CDC73 CDK7 CREB1 CTCFL CTR9 DPY30 DR1 EAF1 EAF2 EGR1 ELL ELL2 ELOB ELOF1 ENY2 EP300 EPOP ERCC3 ESR1 F1RF63 F1RF65 FAM47E FOXE3 GLYR1 GTF2A1L
GTF2A2 GTF2F1 GTF2H2C HEMK2 HIRA HLTF ICE1 ICE2 INTS1 INTS10 INTS11 INTS12 INTS13 INTS14 INTS15 INTS2 INTS3 INTS4 INTS5 INTS6 INTS7 INTS8 INTS9 KAT7 KDM5A
KMT2A LEO1 LOC100624836 MAZ MED1 MED8 MEN1 MYOCD NCBP1 NCBP2 NCOA1 NELFB NELFCD NELFE NR1H3 PADI2 PAF1 PCF11 PCID2 PHF2 POLR2M PPP1R10 PPP2CA PPP2R1A PRMT3
RAD54L2 RARA RBBP5 RBM14 RBX1 RPRD1A RPRD1B RXRA SART3 SCAF8 SETD2 SETX SMARCA4 SMARCB1 SMARCD1 SNAPC1 SNAPC3 SNAPC4 SPHK2 SPI1 SSRP1 SSU72 STBD1 SUB1 SUPT16H
SUPT4H1 SUPT5H SUPT6H TAF10 TAF11 TAF12 TAF2 TAF5 TAF6 TAF6L TAF7L TAF8 TAF9 TCEA1 TCEA2 TCEA3 TCEANC TCEANC2 TET1 TOX4 TRMT112 USP15 VDR VPS72 WDR82
XRN2 ZBTB1 ZC3H8 ZNHIT1

GO term: transcription by RNA polymerase II
The synthesis of RNA from a DNA template by RNA polymerase II (RNAP II), originating at an RNA polymerase II promoter. Includes transcription of messenger RNA (mRNA) and certain small nuclear RNAs (snRNAs).
Identifier: GO:0006366
Synonyms: transcription from Pol II promoter; transcription from RNA polymerase II promoter
Parent terms: is a DNA-templated transcription
Child terms with annotated genes: RNA polymerase II promoter clearance (6); transcription initiation at RNA polymerase II promoter (104); transcription elongation by RNA polymerase II (43); termination of RNA polymerase II transcription (11); mRNA transcription by RNA polymerase II (29); snRNA transcription by RNA polymerase II (11); transcription pausing by RNA polymerase II (5)
